# adherens junction (GO:0005912)

Organism: Rattus norvegicus
Source: miEAA, GO Annotations indirect mature

microRNAs (12):
rno-miR-200a-3p, rno-miR-99a-5p, rno-miR-150-5p, rno-miR-203a-3p, rno-miR-29b-3p, rno-miR-21-5p, rno-miR-494-3p, rno-miR-124-3p, rno-miR-652-3p, rno-miR-34a-5p, rno-miR-34a-3p, rno-miR-29a-3p
